GO term: receptor tyrosine kinase binding
Species: Canis lupus familiaris
Database: Gene Ontology annotations
Description: Binding to a receptor that possesses protein tyrosine kinase activity.
Identifier: GO:0030971
Parent terms: is a signaling receptor binding; is a protein tyrosine kinase binding
Child terms with annotated genes: transmembrane receptor protein tyrosine kinase adaptor activity (11)
Aspect: molecular function
Evidence codes: IBA biological aspect of ancestor; IEA electronic annotation

Genes annotated directly (3):
- ALKAL2 (ALK and LTK ligand 2): enables, IEA; IBA
- MST1 (macrophage stimulating 1): enables, IEA; IBA
- ALKAL1 (ALK and LTK ligand 1): enables, IEA; IBA

Genes annotated directly: enables, IBA; IEA (15):
- A0A8I3NGQ0
- ACP4 (acid phosphatase 4)
- ANGPT1 (angiopoietin 1)
- ANGPT2 (angiopoietin 2)
- ANGPT4 (angiopoietin 4)
- CBL (Cbl proto-oncogene)
- CBLC (Cbl proto-oncogene C)
- CPNE3 (copine 3)
- CRKL (CRK like proto-oncogene, adaptor protein)
- LOC100683481 (tyrosine-protein phosphatase non-receptor type 11-like)
- NCK1 (NCK adaptor protein 1)
- NCK2 (NCK adaptor protein 2)
- SHC2 (SHC adaptor protein 2)
- SHC3 (SHC adaptor protein 3)
- SHC4 (SHC adaptor protein 4)

Genes annotated directly: enables, IEA (29):
- ARHGEF16 (Rho guanine nucleotide exchange factor 16)
- FIZ1 (FLT3 interacting zinc finger 1)
- PITPNM3 (PITPNM family member 3)
- GAS6 (growth arrest specific 6)
- PIK3R2 (phosphoinositide-3-kinase regulatory subunit 2)
- PTPN14 (protein tyrosine phosphatase non-receptor type 14)
- PCNA (proliferating cell nuclear antigen)
- CBLB (Cbl proto-oncogene B)
- DUSP3 (dual specificity phosphatase 3)
- FLT3LG (fms related receptor tyrosine kinase 3 ligand)
- TOB1 (transducer of ERBB2, 1)
- PTPN1 (protein tyrosine phosphatase non-receptor type 1)
- CADM4 (cell adhesion molecule 4)
- PSPN (persephin)
- SOCS5 (suppressor of cytokine signaling 5)
- MYOC (myocilin)
- RNF41 (ring finger protein 41)
- DAZAP2 (DAZ associated protein 2)
- SHC1 (SHC adaptor protein 1)
- LOC119864770 (neurturin)
- GRB14 (growth factor receptor bound protein 14)
- NRTN (neurturin)
- ZPR1 (ZPR1 zinc finger)
- GFRAL (GDNF family receptor alpha like)
- LRP4 (LDL receptor related protein 4)
- GDNF (glial cell derived neurotrophic factor)
- PTPN11 (protein tyrosine phosphatase non-receptor type 11)
- DGKQ (diacylglycerol kinase theta)
- DOCK4 (dedicator of cytokinesis 4)

Further genes annotated to more specific terms (11):
- DOK2 (docking protein 2)
- FRS2 (fibroblast growth factor receptor substrate 2)
- FRS3 (fibroblast growth factor receptor substrate 3)
- GAB2 (GRB2 associated binding protein 2)
- IRS1 (insulin receptor substrate 1)
- IRS2 (insulin receptor substrate 2)
- IRS4 (insulin receptor substrate 4)
- SH2B1 (SH2B adaptor protein 1)
- SH2B2 (SH2B adaptor protein 2)
- SH2B3 (SH2B adaptor protein 3)
- TRADD (TNFRSF1A associated via death domain)
